# Mibefradil

Organism: Homo sapiens
Source: Enrichr library IDG Drug Targets 2022
Set type: protein targets of a drug or compound
Resource: https://drugcentral.org/

Genes (20):
- ABCB1 (ATP binding cassette subfamily B member 1)
- CACNA1A (calcium voltage-gated channel subunit alpha1 A)
- CACNA1B (calcium voltage-gated channel subunit alpha1 B)
- CACNA1C (calcium voltage-gated channel subunit alpha1 C)
- CACNA1E (calcium voltage-gated channel subunit alpha1 E)
- CACNA1G (calcium voltage-gated channel subunit alpha1 G)
- CACNA1H (calcium voltage-gated channel subunit alpha1 H)
- CACNA1I (calcium voltage-gated channel subunit alpha1 I)
- CATSPER1 (cation channel sperm associated 1)
- CATSPER2 (cation channel sperm associated 2)
- CATSPER3 (cation channel sperm associated 3)
- CATSPER4 (cation channel sperm associated 4)
- CYP3A4 (cytochrome P450 family 3 subfamily A member 4)
- KCNH2 (potassium voltage-gated channel subfamily H member 2)
- KCNK9 (potassium two pore domain channel subfamily K member 9)
- ORAI1 (ORAI calcium release-activated calcium modulator 1)
- SCN2A (sodium voltage-gated channel alpha subunit 2)
- SCN4A (sodium voltage-gated channel alpha subunit 4)
- SCN5A (sodium voltage-gated channel alpha subunit 5)
- SCN9A (sodium voltage-gated channel alpha subunit 9)
